Organism: Mus musculus
Source: Enrichr library MGI Mammalian Phenotype 2017
Set type: genes associated with a phenotype

Genes (16):
Ptpn11, Cidea, Ctf1, G0s2, Bscl2, Sertad2, Cidec, Angptl4, Fgf21, Cav1, Ccdc80, Mpg, Cers6, Plin1, Ecscr, Pde3b

Set: MP:0008034 enhanced lipolysis
